Mural Cell Brain Mouse
Mus musculus, Enrichr library CellMarker 2024

Set type: marker genes of a cell type
Resource: http://bio-bigdata.hrbmu.edu.cn/CellMarker/

Genes (52):
Colec12, Hspb1, Rgs5, Cp, Pdgfrb, Nbl1, Gjc1, Pecam1, Acta2, Higd1b, Slc19a1, Bgn, Tm4sf1, Coxfa4l2, P2ry14, Vtn, Ifitm3, Kdr, Myo1b, Phldb2, Slc38a11, Myl9, Rbpms, Igf2, Aspn,
Tagln, Crip1, Igfbp7, Pln, Ecm2, Gja4, Rgs4, Mgp, Mylk, Map3k7cl, Lmod1, Vcan, S1pr3, Perp, Ifitm2, Ifitm1, Cldn5, Filip1l, Smc3, Myh11, Cald1, Pcolce, Zic1, Serping1, Arhgap29,
Kcnj8, Tpm2
